Organism: Rattus norvegicus
Source: Rat Genome Database Pathway Ontology annotations
Evidence codes: ISO sequence orthology

Genes annotated directly: ISO from SMPDB (11):
- Akr1c1 (aldo-keto reductase family 1, member C1)
- Akr1d1 (aldo-keto reductase family 1, member D1)
- Cyp11a1 (cytochrome P450, family 11, subfamily a, polypeptide 1)
- Cyp11b2 (cytochrome P450, family 11, subfamily b, polypeptide 2)
- Cyp11b3 (cytochrome P450, family 11, subfamily b, polypeptide 3)
- Cyp17a1 (cytochrome P450, family 17, subfamily a, polypeptide 1)
- Cyp21a1 (cytochrome P450, family 21, subfamily a, polypeptide 1)
- Hsd11b1 (hydroxysteroid 11-beta dehydrogenase 1)
- Hsd11b2 (hydroxysteroid 11-beta dehydrogenase 2)
- Hsd3b1 (hydroxy-delta-5-steroid dehydrogenase, 3 beta- and steroid delta-isomerase 1)
- Hsd3b2 (hydroxy-delta-5-steroid dehydrogenase, 3 beta- and steroid delta-isomerase 2)

Pathway: 17-alpha-hydroxylase deficiency pathway
A form of congenital hyperplasia resulting from defects in the CYP17A1 gene.
Identifier: PW:0002166
Parent terms: is a congenital adrenal hyperplasia pathway
